Organism: Xenopus laevis
Source: Alliance of Genome Resources disease annotations
Evidence codes: IEA electronic annotation

Associated genes (2):
- atp2a2.L (ATPase, Ca++ transporting, cardiac muscle, slow twitch 2 L homeolog): implicated via orthology, IEA based on ATP2A2 (Hsa)
- atp2a2.S (ATPase, Ca++ transporting, cardiac muscle, slow twitch 2 S homeolog): implicated via orthology, IEA based on ATP2A2 (Hsa)

Disease: acrokeratosis verruciformis
A keratosis that has material basis in mutations in the ATP2A2 gene.
Identifier: DOID:0050606
Synonyms: acrokeratosis verruciformis of Hopf; AKV; Hopf acrokeratosis verruciformis; Hopf disease
Parent terms: is a autosomal dominant disease; is a keratosis
